retrograde axonal protein transport
Bos taurus, Gene Ontology annotations

The directed movement of proteins along microtubules from the cell periphery toward the cell body in nerve cell axons.

Identifier: GO:0099642
Parent terms: is a retrograde axonal transport; is a axo-dendritic protein transport
Aspect: biological process
Evidence codes: IEA electronic annotation

Genes annotated directly (2):
- DLG2 (discs large MAGUK scaffold protein 2): involved in, IEA
- MAP1A (microtubule associated protein 1A): involved in, IEA
